# TAP complex

Organism: Canis lupus familiaris
Source: Gene Ontology annotations
Aspect: cellular component
Evidence codes: IEA electronic annotation

A heterodimer composed of the subunits TAP1 and TAP2 (transporter associated with antigen presentation). Functions in the transport of antigenic peptides from the cytosol to the lumen of the endoplasmic reticulum.

Genes annotated directly (1):
- TAP2 (transporter 2, ATP binding cassette subfamily B member): part of, IEA

Identifier: GO:0042825
Synonyms: transporter associated with antigen presentation
Parent terms: is a membrane protein complex; is a endoplasmic reticulum protein-containing complex; part of MHC class I peptide loading complex
